Transcription factor: ZXDC (ZXD family zinc finger C)
Species: Homo sapiens
Database: ChEA3 tissue library, ovary
Content: genes co-expressed with the factor in samples of this tissue

Co-expressed genes (300):
RP11-288H12.3, RCC2P4, RP1-102G20.2, RP11-468H14.1, IGKV1OR9-2, DASS-23B5.1, KDM6B, RP11-172F4.2, DND1, AC005752.10, ZFP41, RP11-557J10.3, TRBV24-1, MECP2, BDKRB2, DYNC1I2P1, PCDHGA8, STAG3L3, NSUN5P1, HMBOX1, PVRIG2P, TVP23CP1, SLC52A1, RAB17, HLA-F,
RP11-810F22.1, CDC42BPG, RP11-47G11.2, RP11-12A20.6, AC003002.4, AP000347.2, TCEAL6, CSNK1E, ENTREP2, MTND3P12, SETD1B, RP11-109M19.4, RP11-707O23.5, RP11-108M12.2, RP11-260A9.1, MTND6P32, ANKRD19P, RAC1P5, AJ239321.3, RP11-1H15.1, KRT8P49, HIGD1AP9, OR7A19P, RP11-525E9.1, ALG1L12P,
CTC-512J12.7, UBE2L2, RP11-478C6.2, LIMS2, PCDH1, OR7E13P, ATP5F1AP4, TRAV24, RP11-758M4.3, AC019185.2, LYPLA2P3, COL16A1, RP11-39E3.5, RP11-588L15.1, AC133965.1, PIN4P1, TRBV16, ADAMTS14, MYBPC2, CYP4F62P, ITGA2B, TRBV5-7, TRAPPC9, ZNF713, KIF28P,
FUZ, ADAM33, RHEBP1, RP11-420J11.1, SHROOM4, SRMP2, RPL7P21, RP11-397P13.6, AP000889.1, ZNF767P, AC093166.3, MYF6, AC002543.2, RP11-133N21.7, RPS15AP18, RP3-425P12.4, ADAM20P1, PLXNB2, DLEU7, AC006262.11, ZNF135, ZNF541, BORCS5, UGT8, SNED1,
NSUN2, ATP7B, TRBV15, PPL, CTD-2555K7.3, GCNT7, RP11-301M17.1, AZU1, SLC35E2A, NHSL2, CHRM4, MYO15B, MAPKBP1, RP11-259P15.4, HMGXB4, KLHL32, CYBC1, CUL9, EIF4BP9, ADAMTS2, OR52E4, AC011530.4, SPDYE6, GS1-164F24.1, POLR2A,
ICAM2, MPPED2, RGL4, C15orf62, SLC9A7P1, KHNYN, H3P26, GBP6, PNKDP1, C3orf49, FAM193B, SYTL1, USP41P, RP11-157K17.5, IRF4, RP11-752P2.1, ARMH4, REP15, USP21, LRRC43, ZNF589, RP3-511B24.5, PPM1AP1, USP9YP3, ZNF500,
YBX2P1, NBPF15, TMC5, GBF1, RP11-712B9.6, KATNIP, ZDHHC8BP, CPEB4, CCDC186, SPDYE21, ARHGEF34P, APELA, MIER2, MRPS17P1, KLF13, TRIM26BP, CRY2, NAGK, RP11-561N12.8, OR4A45P, RP11-54I5.1, SLC6A10P, DNAJC28, GAPDHP62, PNMA3,
PRSS27, TANGO2, CIRSR, THAP12P7, CIMAP1A, UBAP2L, FAM90A20, AC090453.1, RP11-298A10.1, JKAMPP1, UBE2CP1, IFT43, TMEM127, EEF1GP6, FFAR1, PRELID1P2, LENG1, CTB-162E12.1, KCNJ15, IGLV3-32, UGT2A1, CAMKK2, RP11-452D2.1, AF196972.4, RP3-467N11.2,
POM121L10P, ZNF670, ATP8A2P2, RP11-341D18.6, RP11-123J14.4, BRD1, MTND6P18, ZNF969P, PHF2, KCTD9P2, KRT8P46, GLULP4, RP11-831F12.3, ALS2CL, ARGFXP2, RAPGEF1, EVC, RP11-707M1.7, RP11-537I16.2, RP11-248J23.7, SLC12A7, XXBAC-B562F10.11, SCAMP4, PTPN2P1, AL772307.1,
RP11-54F2.1, WASH4P, RP11-667K14.8, FBXL8, ATP10A, RTEL1, RP11-1236K1.8, PRMT2IP, CLK2, AC008155.1, DHFR2, CSMD2, PACS2, MOB2, TDRD12, REDIC1, RP11-468E2.6, CLEC4D, WASH3P, HNRNPA1P49, RP3-323K23.3, PIGL, KCNA1, RP5-875O13.7, LA16C-60H5.7,
STK11, RP11-347C18.4, BICDL2, TSPEAR, RP11-486G15.1, AC018804.6, RP11-4K3__A.3, KRT8P50, CTB-75G16.1, KCTD7, GABRE, MAP3K3, RPS10P16, RP11-228M15.1, ZNF862, MCOLN1, ZNF454, CASZ1, INTS6P1, PLXNB1, RP3-465N24.5, GLI4, FLCN, FAM218A, PLD2,
RP11-144O23.8, RP5-890O15.3, ZNF75A, OR10J6P, RP11-322E11.1, ZNF512B, MYO9B, PMS2P11, AL360294.1, MLXIP, OR10V3P, TEAD3, AIRE, PLXNA1, FAUP1, NPM1P38, TNK2, AC129778.2, DCAF5, RP11-307N16.6, AC004945.1, GPR79P, AC092610.12, FES, PHB1P15
